Perfluoroheptanoic acid
Homo sapiens, DSigDB

Evidence: PubChem bioassay activity

Targets (1):
- NFE2L2 (NFE2 like bZIP transcription factor 2): Ratio Potency (uM) 63.5221 uM
